# RPMI7951

Organism: Homo sapiens
Source: Harmonizome dataset CCLE Cell Line Gene Mutation Profiles
Set type: cell line
Association: gene-cell line associations by mutation of gene in cell line
Measurement: gene mutation by hybrid capture sequencing

Human skin malignant melanoma cells that can be ordered from ATCC. This is a hyperdiploid human cell line with the modal chromosome number of 49, occurring in 24% of cells. Polyploid cells occurred at 22%, which is high. Cells are adherent, and were first harvested in 1971 from a metastatic site in a lymph node. (Experimental Factor Ontology, EFO_0005712)

Genes (48):
- ADAM17 (ADAM metallopeptidase domain 17)
- AGAP2 (ArfGAP with GTPase domain, ankyrin repeat and PH domain 2)
- AKAP12 (A-kinase anchoring protein 12)
- AKAP9 (A-kinase anchoring protein 9)
- ALPK1 (alpha kinase 1)
- ALPK2 (alpha kinase 2)
- BCKDK (branched chain keto acid dehydrogenase kinase)
- BRAF (B-Raf proto-oncogene, serine/threonine kinase)
- BRIP1 (BRCA1 interacting DNA helicase 1)
- CDK8 (cyclin dependent kinase 8)
- CEP43 (centrosomal protein 43)
- CLTCL1 (clathrin heavy chain like 1)
- CNTN5 (contactin 5)
- CNTN6 (contactin 6)
- CTBP2 (C-terminal binding protein 2)
- DYRK4 (dual specificity tyrosine phosphorylation regulated kinase 4)
- EIF4G1 (eukaryotic translation initiation factor 4 gamma 1)
- EP300 (EP300 lysine acetyltransferase)
- ETV1 (ETS variant transcription factor 1)
- FAAP20 (FA core complex associated protein 20)
- GRIA3 (glutamate ionotropic receptor AMPA type subunit 3)
- HDAC4 (histone deacetylase 4)
- MAML2 (mastermind like transcriptional coactivator 2)
- MAML3 (mastermind like transcriptional coactivator 3)
- MAP3K1 (mitogen-activated protein kinase kinase kinase 1)
- MAP3K14 (mitogen-activated protein kinase kinase kinase 14)
- MAPKBP1 (mitogen-activated protein kinase binding protein 1)
- MET (MET proto-oncogene, receptor tyrosine kinase)
- MGA (MAX dimerization protein MGA)
- NCAM1 (neural cell adhesion molecule 1)
- NCOA3 (nuclear receptor coactivator 3)
- NFIA (nuclear factor I A)
- NPR1 (natriuretic peptide receptor 1)
- NUP214 (nucleoporin 214)
- PIK3C2G (phosphatidylinositol-4-phosphate 3-kinase catalytic subunit type 2 gamma)
- POU5F1 (POU class 5 homeobox 1)
- PRKD3 (protein kinase D3)
- PRKDC (protein kinase, DNA-activated, catalytic subunit)
- RECQL4 (RecQ like helicase 4)
- RET (ret proto-oncogene)
- ROR2 (ROR family WNT receptor 2)
- RPS6KA5 (ribosomal protein S6 kinase A5)
- SP1 (Sp1 transcription factor)
- TP53 (tumor protein p53)
- TRIM33 (tripartite motif containing 33)
- TTN (titin)
- UNC13C (unc-13 homolog C)
- VEGFC (vascular endothelial growth factor C)
